Organism: Homo sapiens
Source: Harmonizome dataset Sanger Dependency Map Cancer Cell Line Proteomics
Set type: cell line
Association: gene-cell line associations by differential expression of genes across cell lines
Measurement: protein expression by mass spectrometry

Higher abundance (99):
- AASDHPPT (aminoadipate-semialdehyde dehydrogenase-phosphopantetheinyl transferase)
- ABAT (4-aminobutyrate aminotransferase)
- ACTR1A (actin related protein 1A)
- ACTR6 (actin related protein 6)
- ADNP (activity dependent neuroprotector homeobox)
- ALKBH5 (alkB homolog 5, RNA demethylase)
- ATP7A (ATPase copper transporting alpha)
- BAZ1B (bromodomain adjacent to zinc finger domain 1B)
- BLMH (bleomycin hydrolase)
- BOD1 (biorientation of chromosomes in cell division 1)
- C19orf47 (chromosome 19 open reading frame 47)
- C5orf22 (chromosome 5 open reading frame 22)
- CAND1 (cullin associated and neddylation dissociated 1)
- CBX1 (chromobox 1)
- CBX3 (chromobox 3)
- CBX5 (chromobox 5)
- CCDC106 (coiled-coil domain containing 106)
- CDK1 (cyclin dependent kinase 1)
- CDK6 (cyclin dependent kinase 6)
- CENPK (centromere protein K)
- CENPV (centromere protein V)
- CEP170 (centrosomal protein 170)
- CEP44 (centrosomal protein 44)
- CHMP2A (charged multivesicular body protein 2A)
- CRCP (CGRP receptor component)
- CSNK1E (casein kinase 1 epsilon)
- DCAF7 (DDB1 and CUL4 associated factor 7)
- DDX1 (DEAD-box helicase 1)
- DDX17 (DEAD-box helicase 17)
- DLGAP4 (DLG associated protein 4)
- DSCC1 (DNA replication and sister chromatid cohesion 1)
- FAM91A1 (family with sequence similarity 91 member A1)
- GTPBP1 (GTP binding protein 1)
- HDAC2 (histone deacetylase 2)
- HNRNPA0 (heterogeneous nuclear ribonucleoprotein A0)
- HSPBP1 (HSPA (Hsp70) binding protein 1)
- IFIT1 (interferon induced protein with tetratricopeptide repeats 1)
- IGF2BP1 (insulin like growth factor 2 mRNA binding protein 1)
- KCTD12 (potassium channel tetramerization domain containing 12)
- KIF21A (kinesin family member 21A)
- LGR4 (leucine rich repeat containing G protein-coupled receptor 4)
- LSM14A (LSM14A mRNA processing body assembly factor)
- LUC7L3 (LUC7 like 3 pre-mRNA splicing factor)
- MAD2L1 (mitotic arrest deficient 2 like 1)
- MSH6 (mutS homolog 6)
- NCBP1 (nuclear cap binding protein subunit 1)
- NDC80 (NDC80 kinetochore complex component)
- NUDT21 (nudix hydrolase 21)
- NUMBL (NUMB like endocytic adaptor protein)
- PAK4 (p21 (RAC1) activated kinase 4)
- PARP1 (poly(ADP-ribose) polymerase 1)
- PDCD5 (programmed cell death 5)
- PDCL (phosducin like)
- PEPD (peptidase D)
- PHYKPL (5-phosphohydroxy-L-lysine phospho-lyase)
- PLD3 (phospholipase D family member 3)
- PLEKHA1 (pleckstrin homology domain containing A1)
- POLR2A (RNA polymerase II subunit A)
- POLR2B (RNA polymerase II subunit B)
- POLR2E (RNA polymerase II, I and III subunit E)
- PRPF31 (pre-mRNA processing factor 31)
- PTPRE (protein tyrosine phosphatase receptor type E)
- PYGL (glycogen phosphorylase L)
- RABL6 (RAB, member RAS oncogene family like 6)
- RBM42 (RNA binding motif protein 42)
- RNF2 (ring finger protein 2)
- RPRD1A (regulation of nuclear pre-mRNA domain containing 1A)
- RPUSD3 (RNA pseudouridine synthase D3)
- SAMD1 (sterile alpha motif domain containing 1)
- SAMD4B (sterile alpha motif domain containing 4B)
- SKP2 (S-phase kinase associated protein 2)
- SMARCA4 (SWI/SNF related BAF chromatin remodeling complex subunit ATPase 4)
- SMARCA5 (SNF2 related chromatin remodeling ATPase 5)
- SMARCD1 (SWI/SNF related BAF chromatin remodeling complex subunit D1)
- SMCHD1 (structural maintenance of chromosomes flexible hinge domain containing 1)
- SPC24 (SPC24 component of NDC80 kinetochore complex)
- SRFBP1 (serum response factor binding protein 1)
- SSBP3 (single stranded DNA binding protein 3)
- SUGP2 (SURP and G-patch domain containing 2)
- SUMO2 (small ubiquitin like modifier 2)
- SUPT4H1 (SPT4 homolog, DSIF elongation factor subunit)
- SUPT5H (SPT5 homolog, DSIF elongation factor subunit)
- SUPT6H (SPT6 homolog, histone chaperone and transcription elongation factor)
- TARDBP (TAR DNA binding protein)
- TBCB (tubulin folding cofactor B)
- TFCP2 (transcription factor CP2)
- TIMM50 (translocase of inner mitochondrial membrane 50)
- TP53I3 (tumor protein p53 inducible protein 3)
- TRIM24 (tripartite motif containing 24)
- TRIM28 (tripartite motif containing 28)
- U2AF2 (U2 small nuclear RNA auxiliary factor 2)
- UBE2M (ubiquitin conjugating enzyme E2 M)
- UBE2S (ubiquitin conjugating enzyme E2 S)
- USP11 (ubiquitin specific peptidase 11)
- WDR55 (WD repeat domain 55)
- ZNF512 (zinc finger protein 512)
- ZNF787 (zinc finger protein 787)
- ZNF8 (zinc finger protein 8)
- ZNF830 (zinc finger protein 830)

Lower abundance (97):
ABHD14B ACAA1 ACSF2 ADAM17 ANXA2 ARHGAP1 ARHGEF12 ARL8A ASTN1 C8orf33 CDH1 CEP250 CEPT1 CLN6 CREG1 CRYZL1 DAAM1 DCBLD2 DCLK2 DCXR DECR1 DECR2 DHRS7 DHX40 DNAAF5
DPH2 EMC4 ERAP1 ETFA ETFB ETHE1 FTH1 GIMAP1 GOLGA5 GPAA1 GRWD1 GSKIP GTPBP10 HLA-A HNRNPUL1 IDH3A IDH3B IDH3G IQGAP1 ITGB7 ITIH2 JCAD LAGE3 LETM1 LMF2
LMNA LRCH3 MAFG MANBAL MBNL1 MRPS25 MTMR1 NAA30 NDUFB6 NDUFC2 NSUN4 NT5C NUCB2 PDZD8 PLEKHM1 PLP2 PLXND1 RAB11FIP1 RMDN1 RPAP2 RPF2 RPP38 RRP7A S100A16 SDC1
SDF2L1 SHQ1 SLC29A1 SLMAP SNAP23 SQLE STX10 STX4 STXBP3 SUCLG2 TAGLN2 TIMM10B TIMM22 TMSB4Y TOMM40 TOR1A TRIM65 TRIP11 TTC9C USP33 VMA12 WDPCP

Gene set: KP-N-YS
Link: https://cellmodelpassports.sanger.ac.uk/passports/SIDM00157
